Adcd suppressors, FerrDb: gene and evidence
Organism: Homo sapiens

UCA1: LncRNA UCA1 attenuates autophagy-dependent cell death through blocking autophagic flux under arsenic stress [UCA1 inhibits ADCD; validated; PMID 29248574]
EHMT2: This study has shown that inhibition of EHMT2 by BIX or siRNA induces ROS-mediated autophagic cell death, not only in cell lines but also in primary cells from colon and breast cancer patients [EHMT2 inhibits ADCD; validated; PMID 24322755]
IRS1: Insulin receptor substrate-1 prevents autophagy-dependent cell death caused by oxidative stress in mouse NIH/3T3 cells [IRS1 inhibits ADCD; validated; PMID 22788551]
PRNP: Silencing of cellular prion protein (PrPC) expression by DNA-antisense oligonucleotides induces autophagy-dependent cell death in glioma cells [PRNP inhibits ADCD; validated; PMID 21478678]
BCL2: Phosphorylation of Bcl-2 by JNK confers gemcitabine resistance in lung cancer cells by reducing autophagy-mediated cell death [BCL2 inhibits ADCD; validated; PMID 37219008]
CASP10: Caspase-10 inhibition of autophagic cell death in myeloma [CASP10 inhibits ADCD; validated; PMID 23541952]
MicroRNA-129-1-3p: Together, these in vitro- and in vivo-based experiments suggest that miR-129-1-3p protects granulosa cells from oxidative stress-induced autophagic cell death by downregulating the MCU-mediated mitochondrial autophagy [miR-129-1-3p inhibits MCU, MCU promotes ADCD; validated; PMID 37595500]
ACLY: NOB induced autophagy-dependent GC cell death by decreasing ACLY expression [ACLY inhibits ADCD; deduced; PMID 38547624]
SREBP1: In the PDX model, NOB suppressed tumor growth, causing SREBP1 nuclear translocation inhibition, PI3K/Akt/mTOR inactivation, and autophagy-dependent cell death [SREBP1 promotes ACLY,ACLY inhibits ADCD; deduced; PMID 38547624]
SCD: Genetic or pharmacological inhibition of Scd1 leads to autophagy-dependent cell death [SCD inhibits ADCD; validated; PMID 38492843] Taken together, our results demonstrate that in vitro inhibition of SCD1 in adipocytes leads to autophagy-dependent cell death, and in vivo depletion leads to loss of bone marrow adipocytes [SCD inhibits ADCD; validated; PMID 37961537]
MTOR: This study shows that piperine induces autophagy-dependent cell death in CRC cells by increasing ROS production and inhibiting Akt/mTOR signaling [MTOR inhibits ADCD; deduced; PMID 38968770]
AKT1: This study shows that piperine induces autophagy-dependent cell death in CRC cells by increasing ROS production and inhibiting Akt/mTOR signaling [AKT1 inhibits ADCD; deduced; PMID 38968770]
BRCA2: We found that BRCA2 deficiency increased autophagic flux, which was further enhanced by BET inhibition in Brca2-deficient pancreatic cancer cells, resulting in autophagy-dependent cell death [BRCA2 inhibits ADCD; validated; PMID 37735513]
TGM2: GK921 inhibited TGM2 activity and induced autophagy-dependent cell death in BC cell lines [TGM2 inhibits ADCD; validated; PMID 40216264]
BPA1: Conversely, higher levels of RipD degrade both BPA1 and ACD11, resulting in autophagy-dependent cell death [BPA1 inhibits ADCD; validated; PMID 39998214]
ACD11: Conversely, higher levels of RipD degrade both BPA1 and ACD11, resulting in autophagy-dependent cell death [ACD11 inhibits ADCD; validated; PMID 39998214]
